Ellis-Van Creveld Syndrome
Homo sapiens, DisGeNET, curated associations

UMLS: C0013903
Class: Disease or Syndrome

Associated genes (4):
- EVC2 (EvC ciliary complex subunit 2): score 1.00; CLINGEN, CTD, GENOMICS_ENGLAND, ORPHANET, UNIPROT; 9 papers
- EVC (EvC ciliary complex subunit 1): score 0.96; CLINGEN, CTD, GENOMICS_ENGLAND, ORPHANET, UNIPROT; 9 papers
- GLI1 (GLI family zinc finger 1): score 0.31; ORPHANET; 1 papers
- DYNC2LI1 (dynein cytoplasmic 2 light intermediate chain 1): score 0.31; ORPHANET; 1 papers
